cytopenia
Homo sapiens, Harmonizome dataset GeneRIF Biological Term Annotations

Set type: biological term
Association: gene-biological term associations from literature-supported statements describing functions of genes
Measurement: association by literature curation

Genes (7):
SBDS, TRB, GATA1, ENG, MTOR, SRSF2, FASLG
